Set: clathrin-sculpted gamma-aminobutyric acid transport vesicle
Species: Homo sapiens
Database: Harmonizome dataset COMPARTMENTS Curated Protein Localization Evidence Scores
Description: A clathrin-sculpted lipid bilayer membrane-enclosed vesicle after clathrin release and containing gamma-aminobutyric acid transport vesicle. (Gene Ontology, GO_0061200)
Set type: cellular component
Association: protein-cellular component associations by integrating evidence from manual literature curation
Measurement: association by literature curation

Genes (8):
SYT1, SLC32A1, GAD1, GAD2, VAMP2, RAB3A, DNAJC5, HSPA8
